Pancreatitis, Alcoholic
Homo sapiens, Harmonizome dataset HuGE Navigator Gene-Phenotype Associations

Set type: phenotype
Association: gene-phenotype associations by automated GWAS curation
Measurement: genetic association by text-mining

Genes (44):
- ABCB1 (ATP binding cassette subfamily B member 1)
- ABO (ABO, alpha 1-3-N-acetylgalactosaminyltransferase and alpha 1-3-galactosyltransferase)
- ADH1B (alcohol dehydrogenase 1B (class I), beta polypeptide)
- ADH1C (alcohol dehydrogenase 1C (class I), gamma polypeptide)
- ALDH2 (aldehyde dehydrogenase 2 family member)
- APOE (apolipoprotein E)
- AVEN (apoptosis and caspase activation inhibitor)
- CCL2 (C-C motif chemokine ligand 2)
- CD14 (CD14 molecule)
- CEL (carboxyl ester lipase)
- CFTR (CF transmembrane conductance regulator)
- CHI3L1 (chitinase 3 like 1)
- CLDN2 (claudin 2)
- CTRC (chymotrypsin C)
- CXCL8 (C-X-C motif chemokine ligand 8)
- CYP1A1 (cytochrome P450 family 1 subfamily A member 1)
- CYP2E1 (cytochrome P450 family 2 subfamily E member 1)
- EPHX1 (epoxide hydrolase 1)
- FMN1 (formin 1)
- GSTM1 (glutathione S-transferase mu 1)
- GSTP1 (glutathione S-transferase pi 1)
- GSTT1 (glutathione S-transferase theta 1)
- HSPA1B (heat shock protein family A (Hsp70) member 1B)
- HSPA2 (heat shock protein family A (Hsp70) member 2)
- IFNG (interferon gamma)
- IL10 (interleukin 10)
- IL1A (interleukin 1 alpha)
- IL1B (interleukin 1 beta)
- IL6 (interleukin 6)
- KRT8 (keratin 8)
- LPL (lipoprotein lipase)
- NAT2 (N-acetyltransferase 2)
- NQO1 (NAD(P)H quinone dehydrogenase 1)
- NQO2 (N-ribosyldihydronicotinamide:quinone dehydrogenase 2)
- PNPLA3 (patatin like domain 3, 1-acylglycerol-3-phosphate O-acyltransferase)
- PRSS1 (serine protease 1)
- PRSS2 (serine protease 2)
- PRSS3 (serine protease 3)
- RYR3 (ryanodine receptor 3)
- SERPINA1 (serpin family A member 1)
- SOD2 (superoxide dismutase 2)
- SPINK1 (serine peptidase inhibitor Kazal type 1)
- TGFB1 (transforming growth factor beta 1)
- TNF (tumor necrosis factor)
